regulation of NADP metabolic process (GO:1902031)
Mus musculus, miEAA, GO Annotations indirect mature

microRNAs (6):
mmu-miR-1195, mmu-miR-1199-5p, mmu-miR-1954, mmu-miR-24-3p, mmu-miR-3089-5p, mmu-miR-544-3p
